GO term: establishment of meiotic spindle localization
Species: Sus scrofa
Database: Gene Ontology annotations
Description: The cell cycle process in which the directed movement of the meiotic spindle to a specific location in the cell occurs.
Identifier: GO:0051295
Synonyms: establishment of meiotic spindle localisation; meiotic spindle positioning; spindle positioning involved in meiotic cell cycle
Parent terms: is a establishment of spindle localization; is a meiotic cell cycle process
Child terms with annotated genes: establishment of meiotic spindle orientation (4)
Aspect: biological process
Evidence codes: IBA biological aspect of ancestor; IEA electronic annotation

Genes annotated directly (3):
- ASPM (assembly factor for spindle microtubules): involved in, IBA
- SPIRE1 (spire type actin nucleation factor 1): involved in, IBA; IEA
- SPIRE2 (spire type actin nucleation factor 2): involved in, IBA; IEA

Further genes annotated to more specific terms (4):
MOS, SKA1, SKA2, SKA3
